mammary gland bud morphogenesis
Mus musculus, Gene Ontology annotations

The process in which anatomical structures of the mammary gland buds are generated and organized. Mammary gland buds form by an outpocketing of the mammary placodes and grow to invade the mammary fat, when they form the mammary cord.

Identifier: GO:0060648
Parent terms: is a morphogenesis of an epithelial bud; part of mammary gland duct morphogenesis
Child terms with annotated genes: mammary gland bud formation (2); mammary gland bud elongation (1)
Aspect: biological process
Evidence codes: IMP mutant phenotype

Genes annotated directly (1):
- Sostdc1 (sclerostin domain containing 1): acts upstream of or within, IMP PMID:22509524

Further genes annotated to more specific terms (3):
- Fgf10 (fibroblast growth factor 10)
- Fgfr2 (fibroblast growth factor receptor 2)
- Pthlh (parathyroid hormone-like peptide)
